# Atrial Cardiomyopathy

Organism: Homo sapiens
Source: Harmonizome dataset DisGeNET Gene-Disease Associations
Set type: disease
Association: gene-disease associations curated from genetic association studies
Measurement: genetic association by data aggregation from genome-wide association and other genetic association studies

Genes (7):
GJA1, GJA5, MYL4, NPPA, PRKCA, PRKCB, PRRT2

Link: https://www.disgenet.org/browser/0/1/0/C4021885
